GO term: RNA topoisomerase activity
Species: Homo sapiens
Database: Gene Ontology annotations
Description: Catalysis of the transient cleavage and passage of individual RNA strands or double helices through one another, resulting a topological transformation in RNA.
Identifier: GO:0140226
Parent terms: is a nucleic acid conformation isomerase activity; is a catalytic activity, acting on RNA
Aspect: molecular function
Evidence codes: IDA direct assay

Genes annotated directly (1):
- TOP3B (DNA topoisomerase III beta): enables, IDA PMID:23912945
